# peptidyl-arginine omega-n-methylation

Organism: Homo sapiens
Source: Harmonizome dataset GO Biological Process Annotations
Set type: biological process
Association: gene-biological process associations from curated gene annotations
Measurement: association by literature curation

The addition of a methyl group onto a terminal nitrogen (omega nitrogen) atom of an arginine residue in a protein. (Gene Ontology, GO_0035247)

Genes (8):
- PRMT8 (protein arginine methyltransferase 8)
- PRMT3 (protein arginine methyltransferase 3)
- PRMT5 (protein arginine methyltransferase 5)
- PRMT6 (protein arginine methyltransferase 6)
- PRMT7 (protein arginine methyltransferase 7)
- PRMT2 (protein arginine methyltransferase 2)
- PRMT1 (protein arginine methyltransferase 1)
- CARM1 (coactivator associated arginine methyltransferase 1)

Link: http://amigo.geneontology.org/amigo/term/GO:0035247
